HP_ABSENT_CIRCULATING_ISOHEMAGGLUTININ
Homo sapiens, MSigDB 2026.2.Hs, Human Phenotype Ontology

Absent circulating isohemagglutinin. Absent or undetectable level of isohemagglutinin. An isohemagglutinin refers to the naturally occurring antibodies in the ABO blood group system (i.e., anti-A in a group B person, anti-B in a group A person, and anti-A, anti-B, and anti-A,B in a group O person). [PMID:25309532]

Exact source: HP:0410293

Members (5):
IKBKG, PRKCD, CD79A, MALT1, ZAP70
